NFE2L2 (NFE2 like bZIP transcription factor 2) (part 2 of 4)
Homo sapiens, TFLink, small- and large-scale evidence

Targets, continued:
GPR108, GPR137, GPR137B, GPR137C, GPR146, GPR148, GPR155, GPR157, GPR158, GPR160, GPR176, GPR180, GPR19, GPR21, GPR3, GPR35, GPR37L1, GPR39, GPR63, GPRASP2, GPRASP3, GPRC5A, GPRC5B, GPRC5C, GPRIN1,
GPRIN2, GPS2, GPSM3, GPT2, GPX2, GPX3, GPX4, GPX5, GRAMD1B, GRAMD2B, GRAMD4, GRB10, GRB2, GRB7, GREB1, GRHL1, GRHPR, GRIFIN, GRIK4, GRIN2A, GRIN2D, GRIN3B, GRIP1, GRIPAP1, GRK2,
GRK4, GRK5, GRN, GRPEL1, GRPEL2, GRSF1, GRWD1, GSDMA, GSDMC, GSDMD, GSDME, GSE1, GSK3A, GSK3B, GSKIP, GSN, GSPT1, GSPT2, GSR, GSS, GSTA1, GSTA4, GSTCD, GSTK1, GSTM3,
GSTM4, GSTO1, GSTP1, GSTZ1, GTF2A1, GTF2A2, GTF2B, GTF2E1, GTF2E2, GTF2F1, GTF2F2, GTF2H1, GTF2H3, GTF2H4, GTF2H5, GTF2I, GTF2IRD1, GTF3A, GTF3C1, GTF3C2, GTF3C3, GTF3C4, GTF3C5, GTPBP1, GTPBP10,
GTPBP2, GTPBP3, GTPBP4, GTPBP6, GTPBP8, GTSE1, GTSF1, GUCD1, GUF1, GUK1, GULP1, GUSB, GVQW3, GXYLT1, GYG1, GYS1, GZF1, H1-0, H1-10, H1-2, H1-3, H1-4, H1-5, H2AC1, H2AC11,
H2AC12, H2AC20, H2AC21, H2AC25, H2AC4, H2AC6, H2AC7, H2AX, H2AZ1, H2AZ2, H2BC1, H2BC11, H2BC12, H2BC13, H2BC15, H2BC17, H2BC21, H2BC26, H2BC3, H2BC4, H2BC5, H2BC9, H3-3A, H3C1, H3C15,
H4C1, H6PD, HAAO, HABP4, HACD1, HACD2, HACD3, HACD4, HACE1, HACL1, HACL2, HADH, HADHA, HADHB, HAGH, HAPLN1, HAPLN3, HAPSTR1, HARBI1, HARS1, HARS2, HAS2, HAS3, HASPIN, HAT1,
HAUS1, HAUS2, HAUS3, HAUS4, HAUS5, HAUS6, HAUS8, HAVCR1, HAX1, HBB, HBD, HBE1, HBEGF, HBG2, HBM, HBP1, HBQ1, HBZ, HCCS, HCFC1, HCFC1R1, HCFC2, HCN2, HCN3, HCST,
HDAC1, HDAC11, HDAC2, HDAC3, HDAC4, HDAC5, HDAC6, HDAC7, HDAC8, HDDC2, HDDC3, HDGF, HDGFL2, HDHD2, HDHD3, HDIP1, HDLBP, HEATR1, HEATR5A, HEATR5B, HEATR6, HEBP1, HECA, HECTD1, HECTD2,
HECTD3, HECTD4, HECW1, HECW2, HEG1, HELB, HELQ, HELZ, HELZ2, HEMK1, HEMK2, HENMT1, HEPH, HERC1, HERC3, HERC4, HERC5, HERPUD1, HES1, HES4, HES7, HESX1, HEXD, HEXIM1, HEXIM2,
HEY1, HEYL, HFM1, HGD, HGH1, HGSNAT, HHEX, HHIPL2, HIBADH, HIBCH, HIC1, HID1, HIF1A, HIF3A, HIGD1A, HIGD2A, HIGD2B, HIKESHI, HILPDA, HINFP, HINT1, HINT2, HINT3, HIP1, HIP1R,
HIPK1, HIPK2, HIRA, HIRIP3, HIVEP1, HIVEP3, HJURP, HJV, HK1, HK2, HLA-DMA, HLCS, HLF, HLTF, HLX, HM13, HMBOX1, HMBS, HMCES, HMCN1, HMG20A, HMG20B, HMGA1, HMGA2, HMGB1,
HMGB2, HMGB3, HMGCS1, HMGN1, HMGN2, HMGN4, HMGN5, HMGXB3, HMGXB4, HMMR, HMOX1, HMOX2, HMX2, HMX3, HNF1A, HNRNPA0, HNRNPA1, HNRNPA2B1, HNRNPA3, HNRNPAB, HNRNPC, HNRNPD, HNRNPDL, HNRNPF, HNRNPH1,
HNRNPH2, HNRNPH3, HNRNPK, HNRNPL, HNRNPLL, HNRNPM, HNRNPR, HNRNPU, HNRNPUL1, HNRNPUL2, HNRNPUL2-BSCL2, HOMER1, HOMER2, HOMER3, HOMEZ, HOOK1, HOOK2, HOOK3, HOXA1, HOXA13, HOXA5, HOXA6, HOXB2, HOXB3, HOXB4,
HOXB5, HOXB9, HOXC10, HOXC13, HOXC5, HOXC9, HOXD1, HOXD12, HOXD3, HOXD8, HOXD9, HP1BP3, HPCAL1, HPD, HPF1, HPGD, HPS1, HPS3, HPS4, HPS5, HPS6, HPSE, HRAS, HRC, HRCT1,
HRH1, HROB, HS1BP3, HS2ST1, HS3ST1, HS3ST3A1, HS3ST3B1, HS3ST5, HS6ST1, HSCB, HSD11B1L, HSD17B10, HSD17B11, HSD17B12, HSD17B14, HSD17B4, HSD17B6, HSD17B8, HSD3B7, HSDL1, HSDL2, HSF1, HSF2, HSF2BP, HSF4,
HSH2D, HSP90AA1, HSP90AB1, HSP90B1, HSPA13, HSPA14, HSPA1A, HSPA1B, HSPA1L, HSPA2, HSPA4, HSPA5, HSPA6, HSPA9, HSPB1, HSPB2, HSPB2-C11orf52, HSPB3, HSPB6, HSPB9, HSPBAP1, HSPBP1, HSPE1, HSPE1-MOB4, HSPG2,
HSPH1, HTATIP2, HTATSF1, HTD2, HTR1A, HTR1D, HTR1E, HTR5A, HTT, HUS1, HUS1B, HUWE1, HVCN1, HYAL2, HYAL3, HYCC1, HYCC2, HYKK, HYOU1, IAPP, IARS1, IARS2, IBA57, IBTK, ICAM1,
ICAM2, ICAM4, ICAM5, ICE1, ICE2, ICMT, ID1, ID2, ID3, ID4, IDE, IDH1, IDH2, IDH3A, IDH3B, IDI1, IDNK, IDS, IDUA, IER2, IER3, IER3IP1, IER5, IER5L, IFFO1,
IFI16, IFI27L1, IFI30, IFI35, IFI44L, IFI6, IFIH1, IFITM3, IFNAR1, IFNGR1, IFNLR1, IFRD1, IFT122, IFT140, IFT172, IFT20, IFT22, IFT27, IFT38, IFT46, IFT52, IFT54, IFT56, IFT57, IFT70A,
IFT70B, IFT74, IFT88, IFTAP, IGBP1, IGDCC4, IGF1, IGF1R, IGF2BP1, IGF2BP2, IGF2BP3, IGF2R, IGFBP3, IGFBP4, IGFBP6, IGFL4, IGHMBP2, IGLV1-36, IGLV1-40, IGLV1-47, IGLV1-51, IGLV11-55, IGLV2-33, IGLV3-10, IGLV3-12,
IGLV3-19, IGLV3-21, IGLV3-32, IGLV4-69, IGLV6-57, IGLV9-49, IGSF23, IGSF9, IGSF9B, IK, IKBIP, IKBKB, IKBKE, IKBKG, IKZF4, IKZF5, IL10RA, IL11, IL12A, IL12RB1, IL13RA1, IL15, IL15RA, IL17RA, IL17RC,
IL18R1, IL18RAP, IL1A, IL1R1, IL1RAP, IL20, IL23A, IL34, IL40, IL4I1, IL5, IL5RA, IL6, IL6R, IL6ST, IL7R, IL9, IL9R, ILF2, ILF3, ILK, ILKAP, ILRUN, IMMP1L, IMMP2L,
IMMT, IMP3, IMP4, IMPA1, IMPA2, IMPACT, IMPDH2, IMPG1, INAFM1, INAFM2, INCA1, INCENP, ING1, ING2, ING3, ING4, ING5, INHBA, INHBE, INIP, INKA1, INKA2, INO80, INO80B, INO80B-WBP1,
INO80C, INO80D, INO80E, INPP1, INPP4A, INPP5A, INPP5B, INPP5E, INPP5F, INPP5K, INPPL1, INSIG1, INSIG2, INSL4, INSR, INSRR, INTS1, INTS10, INTS11, INTS12, INTS13, INTS14, INTS15, INTS2, INTS3,
INTS4, INTS5, INTS6, INTS6L, INTS7, INTS9, INVS, IP6K1, IP6K2, IPMK, IPO11, IPO13, IPO4, IPO5, IPO7, IPO8, IPO9, IPPK, IQANK1, IQCB1, IQCC, IQCE, IQCF1, IQCH, IQCN,
IQGAP1, IQGAP2, IQGAP3, IQSEC1, IRAK1, IRAK2, IRAK4, IREB2, IRF1, IRF2, IRF2BP1, IRF2BP2, IRF2BPL, IRF3, IRF6, IRF7, IRF9, IRGQ, IRS1, IRS2, IRX5, ISCA1, ISCA2, ISCU, ISG15,
ISG20, ISG20L2, ISL1, ISL2, ISLR2, ISM2, ISOC1, ISOC2, IST1, ISX, ISY1, ISYNA1, ITCH, ITFG1, ITFG2, ITGA2B, ITGA3, ITGA4, ITGA5, ITGA6, ITGA7, ITGA9, ITGAE, ITGAV, ITGAX,
ITGB1, ITGB1BP1, ITGB2, ITGB3BP, ITGB4, ITGB5, ITGB8, ITIH1, ITK, ITM2C, ITPKA, ITPKC, ITPR1, ITPRID2, ITPRIP, ITPRIPL2, ITSN1, IVD, IVNS1ABP, IWS1, IZUMO1, IZUMO4, JADE1, JADE2, JAG1,
JAG2, JAGN1, JAK1, JAM3, JAML, JARID2, JHY, JKAMP, JMJD1C, JMJD4, JMJD6, JMJD7, JMJD8, JMY, JOSD1, JOSD2, JPT1, JPT2, JRKL, JSRP1, JTB, JUN, JUNB, JUND, JUP,
KANK1, KANK2, KANK3, KANK4, KANSL1L, KANSL2, KANSL3, KANTR, KARS1, KAT14, KAT2A, KAT2B, KAT5, KAT6A, KAT6B, KAT7, KAT8, KATNA1, KATNAL1, KATNB1, KATNBL1, KATNIP, KAZALD1, KBTBD2, KBTBD4,
KBTBD6, KBTBD7, KBTBD8, KCMF1, KCNA7, KCNAB1, KCNAB2, KCNB1, KCNC3, KCNC4, KCND1, KCNE2, KCNE4, KCNG1, KCNG3, KCNH1, KCNH2, KCNH3, KCNH4, KCNH7, KCNH8, KCNIP2, KCNJ2, KCNJ6, KCNK1,
KCNK12, KCNK2, KCNK5, KCNK6, KCNMB3, KCNN3, KCNQ4, KCNS2, KCNT1, KCP, KCTD10, KCTD11, KCTD13, KCTD14, KCTD15, KCTD16, KCTD17, KCTD19, KCTD2, KCTD20, KCTD21, KCTD3, KCTD5, KCTD6, KCTD7,
KCTD9, KDELR1, KDELR2, KDELR3, KDF1, KDM1A, KDM1B, KDM2A, KDM2B, KDM3A, KDM3B, KDM4A, KDM4B, KDM4C, KDM4D, KDM5A, KDM5B, KDM5C, KDM6A, KDM6B, KDM7A, KDM8, KDSR, KEAP1, KEL,
KGD4, KHDC1, KHDC4, KHDRBS1, KHDRBS3, KHK, KHNYN, KHSRP, KIAA0040, KIAA0232, KIAA0319, KIAA0319L, KIAA0513, KIAA0586, KIAA0753, KIAA0825, KIAA0930, KIAA1143, KIAA1191, KIAA1328, KIAA1586, KIAA1671, KIAA1958, KIAA2013, KICS2,
KIDINS220, KIF11, KIF13A, KIF13B, KIF14, KIF15, KIF16B, KIF18A, KIF18B, KIF1B, KIF1C, KIF20A, KIF20B, KIF21A, KIF22, KIF23, KIF27, KIF2A, KIF2C, KIF3A, KIF3B, KIF3C, KIF4A, KIF5A, KIF5B,
KIF6, KIF9, KIFBP, KIFC1, KIFC2, KIFC3, KIN, KIR3DX1, KIRREL2, KISS1R, KITLG, KIZ, KLC1, KLC2, KLC4, KLF1, KLF10, KLF11, KLF13, KLF16, KLF2, KLF3, KLF4, KLF6, KLF7,
KLHDC1, KLHDC10, KLHDC3, KLHDC4, KLHDC8A, KLHDC8B, KLHDC9, KLHL11, KLHL12, KLHL17, KLHL18, KLHL20, KLHL22, KLHL23, KLHL24, KLHL25, KLHL26, KLHL27, KLHL29, KLHL3, KLHL40, KLHL41, KLHL5, KLHL6, KLHL7,
KLHL9, KLK1, KLK10, KLK12, KLK13, KLLN, KLRD1, KLRG1, KMT2A, KMT2B, KMT2C, KMT2D, KMT2E, KMT5A, KMT5B, KMT5C, KNL1, KNOP1, KNTC1, KPNA1, KPNA2, KPNA3, KPNA4, KPNA5, KPNA6,
KPNB1, KPTN, KRABD2, KRABD3, KRABD4, KRABD5, KRAS, KRCC1, KREMEN2, KRI1, KRR1, KRT10-AS1, KRT15, KRT16, KRT17, KRT18, KRT19, KRT2, KRT3, KRT4, KRT7, KRT79, KRT8, KRT80, KRT86,
KRTAP10-5, KRTAP10-6, KRTAP12-1, KRTAP2-3, KRTAP2-4, KRTAP3-1, KRTAP5-10, KRTCAP2, KRTCAP3, KRTDAP, KSR1, KTI12, KTN1, KXD1, KYAT1, KYAT3, L2HGDH, L3HYPDH, L3MBTL2, LACC1, LACTB, LACTB2, LAD1, LAGE3, LAMA5,
LAMB1, LAMB2, LAMC1, LAMP1, LAMP2, LAMTOR1, LAMTOR2, LAMTOR3, LAMTOR4, LAMTOR5, LAP3, LAPTM4A, LAPTM4B, LARP1, LARP1B, LARP4, LARP4B, LARP7, LARS1, LARS2, LAS1L, LASP1, LASP1NB, LATS1, LATS2,
LAX1, LBH, LBHD1, LBR, LBX2, LCA5, LCA5L, LCLAT1, LCMT1, LCMT2, LCN12, LCN2, LCN8, LCOR, LCORL, LCP1, LCTL, LDAH, LDB1, LDHA, LDHB, LDHD, LDLR, LDLRAD4, LDLRAP1,
LDOC1, LEF1, LEFTY1, LEKR1, LEMD1, LEMD2, LEMD3, LENEP, LENG1, LENG8, LEO1, LEPR, LEPROT, LEPROTL1, LETM1, LETM2, LETMD1, LFNG, LGALS1, LGALS13, LGALS3, LGALS3BP, LGALS8, LGI2, LGI4,
LGMN, LGR4, LGR6, LHB, LHFPL2, LHPP, LHX2, LHX3, LIAS, LIAT1, LIFR, LIG1, LIG3, LIG4, LILRA2, LIMA1, LIMD1, LIME1, LIMK1, LIMK2, LIMS1, LIN28A, LIN37, LIN52, LIN54,
LIN7B, LIN7C, LINC02694, LINC03040, LINGO1, LIPC, LIPG, LIPM, LIPT1, LIPT2, LITAFD, LIX1L, LLGL2, LLPH, LMAN2, LMBR1, LMBR1L, LMBRD1, LMBRD2, LMCD1, LMF2, LMLN, LMNA, LMNB1, LMNB2,
LMNTD2, LMO2, LMO4, LMTK1, LMTK2, LMTK3, LMX1B, LNP1, LNPEP, LNX1, LNX2, LOC100505841, LOC102723971, LOC112694756, LOC402624, LOC645967, LOC730098, LONP1, LONP2, LONRF1, LOXHD1, LOXL1, LOXL3, LOXL4, LPAR2,
LPCAT1, LPCAT3, LPCAT4, LPGAT1, LPIN1, LPIN2, LPIN3, LPP, LPXN, LRAT, LRATD2, LRBA, LRCH3, LRCH4, LRFN4, LRGUK, LRIF1, LRIG1, LRIG2, LRIG3, LRMDA, LRP1, LRP10, LRP11, LRP12,
LRP1B, LRP2BP, LRP3, LRP6, LRP8, LRPPRC, LRR1, LRRC14, LRRC20, LRRC23, LRRC24, LRRC27, LRRC28, LRRC37A3, LRRC37B, LRRC3C, LRRC4, LRRC40, LRRC41, LRRC42, LRRC45, LRRC46, LRRC47, LRRC49, LRRC56,
LRRC57, LRRC58, LRRC59, LRRC61, LRRC63, LRRC7, LRRC71, LRRC74B, LRRC8A, LRRC8B, LRRC8D, LRRC8E, LRRC9, LRRCC1, LRRD1, LRRFIP2, LRRIQ3, LRRK1, LRRN1, LRRN4, LRSAM1, LRTOMT, LRWD1, LSG1, LSM1,
LSM10, LSM11, LSM14A, LSM14B, LSM2, LSM4, LSM5, LSM6, LSM7, LSM8, LSR, LSS, LTA4H, LTAP1, LTBP1, LTBP2, LTBP3, LTBP4, LTBR, LTK, LTN1, LTO1, LTV1, LUC7L, LUC7L2,
LUC7L3, LURAP1, LURAP1L, LUZP1, LY6G6F, LY6K, LY9, LY96, LYAR, LYL1, LYN, LYNX1, LYPD5, LYPLA1, LYPLA2, LYPLAL1, LYRM1, LYRM2, LYRM4, LYRM7, LYSET, LYSMD1, LYSMD3, LYSMD4, LYST,
LZIC, LZTR1, LZTS3, M6PR, MAB21L3, MACC1, MACO1, MACROD1, MACROH2A2, MAD1L1, MAD2L1, MAD2L1BP, MAD2L2, MADCAM1, MADD, MAEA, MAF, MAF1, MAFA, MAFB, MAFF, MAFG, MAFK, MAGEB1, MAGEB2,
MAGEC1, MAGEC2, MAGED1, MAGED2, MAGEE2, MAGEF1, MAGI1, MAGI3, MAGOH, MAGOHB, MAGT1, MAIP1, MAK, MAK16, MALSU1, MAMDC4, MAML1, MAML2, MAML3, MAMLD1, MAMSTR, MAN1A1, MAN1A2, MAN1B1, MAN1C1,
MAN2A1, MAN2A2, MAN2B1, MAN2C1, MANBA, MANBAL, MANEA, MANF, MAOA, MAP1A, MAP1B, MAP1LC3A, MAP1LC3B, MAP1LC3B2, MAP1S, MAP2K1, MAP2K2, MAP2K3, MAP2K4, MAP2K5, MAP2K6, MAP2K7, MAP3K10, MAP3K11, MAP3K12,
MAP3K13, MAP3K14, MAP3K20, MAP3K21, MAP3K3, MAP3K4, MAP3K5, MAP3K6, MAP3K7, MAP3K7CL, MAP3K8, MAP3K9, MAP4, MAP4K1, MAP4K2, MAP4K3, MAP4K4, MAP4K5, MAP7, MAP7D1, MAPDA, MAPK1, MAPK10, MAPK11, MAPK12,
MAPK13, MAPK14, MAPK1IP1L, MAPK3, MAPK6, MAPK7, MAPK8, MAPK8IP2, MAPK8IP3, MAPK9, MAPKAP1, MAPKAPK5, MAPKBP1, MAPRE2, MAPRE3, MAPT, MARCHF2, MARCHF3, MARCHF4, MARCHF5, MARCHF6, MARCHF7, MARCHF8, MARCKSL1, MARF1,
MARK2, MARK3, MARK4, MARS1, MARVELD3, MAS1L, MASP1, MAST1, MAST3, MAST4, MASTL, MAT2A, MATCAP1, MATCAP2, MATK, MATN2, MATN3, MATR3, MAU2, MAX, MAZ, MBD2, MBD3, MBD3L1, MBD4,
MBD5, MBD6, MBIP, MBLAC1, MBLAC2, MBNL1, MBOAT1, MBOAT2, MBOAT4, MBOAT7, MBP, MBTD1, MBTPS1, MBTPS2, MC1R, MCAM, MCAT, MCC, MCCC1, MCCC2, MCEE, MCF2L, MCF2L2, MCFD2, MCIDAS,
MCL1, MCM10, MCM2, MCM3, MCM3AP, MCM4, MCM5, MCM6, MCM7, MCM8, MCM9, MCMBP, MCOLN1, MCOLN3, MCPH1, MCRIP1, MCRIP2, MCRS1, MCTP2, MCU, MCUB, MCUR1, MDC1, MDH1, MDH1B,
MDH2, MDK, MDM2, MDM4, MDN1, MDP1, MDS2, ME1, ME2, MEAF6, MEAK7, MECR, MED1, MED10, MED11, MED12, MED12L, MED13, MED13L, MED14, MED15, MED16, MED17, MED18, MED19,
MED20, MED21, MED22, MED23, MED25, MED26, MED27, MED28, MED29, MED30, MED31, MED4, MED6, MED8, MED9, MEF2B, MEF2D, MEGF10, MEGF6, MEGF8, MEGF9, MEIG1, MEIOSIN, MEIS1, MEIS2,
MELK, MELTF, MEMO1, MEN1, MEOX2, MEPCE, MEPE, MERTK, MESD, MESP2, MEST, MET, METAP1, METAP2, METRN, METRNL, METTL1, METTL13, METTL14, METTL15, METTL16, METTL17, METTL18, METTL21A, METTL22,
METTL23, METTL25, METTL25B, METTL26, METTL27, METTL2A, METTL2B, METTL3, METTL4, METTL5, METTL6, METTL8, METTL9, MEX3A, MEX3B, MEX3C, MFAP1, MFAP2, MFAP3, MFAP3L, MFF, MFGE8, MFHAS1, MFN1, MFN2,
MFSD1, MFSD11, MFSD12, MFSD2B, MFSD6, MGA, MGAM, MGAT1, MGAT2, MGAT4B, MGAT5, MGAT5B, MGLL, MGME1, MGMT, MGP, MGRN1, MGST1, MGST3, MIA2, MIA3, MIB1, MIB2, MICAL2, MICAL3,
MICALL1, MICALL2, MICB, MICOS10, MICOS10-NBL1, MICOS13, MICU1, MICU2, MID1, MID1IP1, MIDEAS, MIDN, MIER1, MIER2, MIF, MIF4GD, MIGA1, MIGA2, MIIP, MILR1, MIMS1, MIMS2, MINDY1, MINDY2, MINDY3,
MINDY4, MINK1, MINPP1, MIOS, MIOX, MIPEP, MIS12, MIS18A, MISFA, MISO1, MISP3, MITD1, MITF, MIX23, MKI67, MKKS, MKLN1, MKNK1, MKNK2, MKRN1, MKRN2, MKRN3, MLEC, MLF1, MLH1,
MLH3, MLIP, MLKL, MLLT1, MLLT10, MLLT3, MLLT6, MLPH, MLST8, MLX, MLXIP, MLXIPL, MLYCD, MMAB, MMACHC, MMADHC, MMD, MMP1, MMP10, MMP11, MMP15, MMP16, MMP19, MMP24OS, MMRN2,
MMS19, MMS22L, MMUT, MNAT1, MND1, MNS1, MNT, MNX1, MOAP1, MOB1A, MOB1B, MOB2, MOB3A, MOB3C, MOB4, MOCOS, MOCS2, MOCS3, MOGS, MOK, MON1A, MON1B, MON2, MORC1, MORC2,
MORC3, MORF4L1, MORF4L2, MORN1, MORN2, MORN4, MORN5, MOSMO, MOSPD1, MOSPD2, MPC1, MPC2, MPDZ, MPHOSPH10, MPHOSPH6, MPHOSPH8, MPHOSPH9, MPI, MPLKIP, MPND, MPP2, MPPE1, MPRIP, MPV17, MPV17L2,
MPZ, MPZL1, MR1, MRAP2, MRC2, MRE11, MRFAP1L1, MRGBP, MRI1, MRM1, MRM2, MRM3, MRNIP, MRO, MROH1, MROH6, MROH8, MRPL1, MRPL10, MRPL11, MRPL12, MRPL13, MRPL14, MRPL15, MRPL16,
MRPL17, MRPL18, MRPL19, MRPL2, MRPL20, MRPL21, MRPL22, MRPL27, MRPL28, MRPL3, MRPL30, MRPL32, MRPL33, MRPL34, MRPL35, MRPL36, MRPL38, MRPL39, MRPL4, MRPL40, MRPL42, MRPL43, MRPL44, MRPL46, MRPL47,
MRPL48, MRPL49, MRPL50, MRPL51, MRPL52, MRPL54, MRPL55, MRPL57, MRPL58, MRPL9, MRPS10, MRPS11, MRPS12, MRPS14, MRPS15, MRPS16, MRPS17, MRPS18A, MRPS18B, MRPS18C, MRPS2, MRPS21, MRPS23, MRPS25, MRPS26,
MRPS27, MRPS28, MRPS30, MRPS31, MRPS34, MRPS35, MRPS5, MRPS7, MRPS9, MRRF, MRS2, MRTFA, MRTFB, MRTO4, MS4A13, MS4A3, MSANTD2, MSANTD3, MSANTD4, MSH2, MSH3, MSH4, MSH5, MSH6, MSI2,
MSL1, MSL2, MSL3, MSLN, MSMO1, MSMP, MSN, MSRA, MSRB1, MSRB2, MST1R, MSTO1, MSX1, MT-ATP6, MT-CO3, MT-CYB, MT1A, MT1E, MT1F, MT1X, MT2A, MTA1, MTA2, MTARC1, MTARC2,
MTBP, MTCH1, MTCH2, MTCL1, MTCL2, MTDH, MTERF1, MTERF2, MTERF3, MTERF4, MTF1, MTF2, MTFMT, MTFP1, MTFR1, MTFR2, MTG1, MTG2, MTHFD1, MTHFD1L, MTHFD2, MTHFD2L, MTHFR, MTHFS, MTHFSD,
MTIF2, MTIF3, MTLN, MTM1, MTMR10, MTMR12, MTMR14, MTMR2, MTMR4, MTMR7, MTMR9, MTNAP1, MTO1, MTOR, MTPN, MTR, MTRES1, MTREX, MTRF1, MTRF1L, MTRFR, MTRR, MTSS2, MTTP, MTURN,
MTUS1, MTX1, MTX2, MUC1, MUC13, MUC2, MUL1, MUTYH, MVB12A, MVD, MVK, MXD1, MXD3, MXD4, MXI1, MXRA7, MYADM, MYB, MYBBP1A, MYBPC2, MYBPHL, MYC, MYCBP2, MYCL, MYCN,
MYD88, MYDGF, MYEOV, MYG1, MYH10, MYH7B, MYH9, MYL11, MYL12A, MYL12B, MYL3, MYL5, MYL6, MYL6B, MYLIP, MYNN, MYO10, MYO15B, MYO18A, MYO18B, MYO19, MYO1C, MYO1E, MYO1F, MYO5A,
MYO5B, MYO6, MYO7A, MYO9A, MYO9B, MYOF, MYOM2, MYOM3, MYORG, MYPN, MYPOP, MYRF, MYSM1, MZF1, MZT1, MZT2A, MZT2B, N4BP2, N4BP2L2, NAA15, NAA16, NAA20, NAA30, NAA35, NAA38,
NAA40, NAA50, NAA60, NAA80, NAALADL2, NAB1, NAB2, NABP1, NABP2, NACC1, NACC2, NADK, NADK2, NAE1, NAF1, NAGA, NAGK, NAGLU, NAIF1, NALF1, NAMPT, NANOS3, NANP, NANS, NAP1L1,
NAP1L2, NAP1L4, NAPA, NAPEPLD, NAPRT, NARF, NARS1, NARS2, NASP, NAT10, NAT14, NAT9, NATD1, NAV2, NAV3, NAXD, NAXE, NBAS, NBEAL1, NBEAL2, NBL1, NBPF1, NBPF12, NBR1, NCAPD2,
NCAPG, NCAPG2, NCAPH, NCAPH2, NCBP1, NCBP2, NCBP2AS2, NCBP3, NCCRP1, NCDN, NCEH1, NCF2, NCK1, NCKAP1, NCKAP1L, NCKAP5L, NCKIPSD, NCLN, NCOA1, NCOA3, NCOA4, NCOA5, NCOA6, NCOA7, NCOR1,
NCOR2, NCR1, NCR3, NCR3LG1, NCS1, NCSTN, NDC1, NDC80, NDE1, NDEL1, NDFIP1, NDFIP2, NDOR1, NDRG1, NDRG2, NDRG3, NDRG4, NDST1, NDST2, NDUFA10, NDUFA11, NDUFA12, NDUFA2, NDUFA3, NDUFA5,
NDUFA6, NDUFA7, NDUFA8, NDUFA9, NDUFAB1, NDUFAF1, NDUFAF2, NDUFAF3, NDUFAF4, NDUFAF5, NDUFAF6, NDUFAF7, NDUFAF8, NDUFB1, NDUFB10, NDUFB11, NDUFB2, NDUFB3, NDUFB5, NDUFB6, NDUFB7, NDUFB9, NDUFC2, NDUFC2-KCTD14, NDUFS1,
NDUFS2, NDUFS3, NDUFS4, NDUFS5, NDUFS6, NDUFS7, NDUFS8, NDUFV1, NDUFV2, NDUFV3, NEBL, NECAB2, NECAB3, NECAP1, NECAP2, NECTIN1, NECTIN2, NECTIN3, NEDD1, NEDD4, NEDD4L, NEDD8, NEDD8-MDP1, NEFH, NEGR1,
NEIL1, NEIL2, NEIL3, NEK1, NEK10, NEK11, NEK2, NEK4, NEK5, NEK7, NEK8, NELFA, NELFB, NELFCD, NELFE, NELL2, NEMP1, NEMP2, NENF, NES, NET1, NETO2, NEU1, NEURL2, NEURL3,
NEURL4, NEUROD4, NF1, NF2, NFAT5, NFATC2, NFATC2IP, NFATC3, NFATC4, NFE2, NFE2L1, NFE2L2, NFE2L3, NFIB, NFIC, NFIL3, NFKB2, NFKBIA, NFKBIB, NFKBID, NFKBIL1, NFKBIZ, NFRKB, NFS1, NFU1,
NFX1, NFXL1, NFYA, NFYB, NFYC, NGDN, NGLY1, NGRN, NHEJ1, NHERF1, NHERF2, NHLH1, NHLRC1, NHLRC2, NHLRC3, NHLRC4, NHP2, NHSL3, NIBAN1, NIBAN2, NIBAN3, NICN1, NICOL1, NIF3L1, NIFK,
NINJ1, NINJ2, NINL, NIP7, NIPA1, NIPA2, NIPAL1, NIPAL3, NIPBL, NIPSNAP2, NIPSNAP3A, NISCH, NIT1, NIT2, NKAIN4, NKAP, NKAPD1, NKD1, NKG7, NKIRAS1, NKIRAS2, NKPD1, NKRF, NKTR, NKX1-2,
NKX3-2, NLE1, NLGN1, NLGN2, NLGN3, NLGN4X, NLK, NLRC5, NLRP1, NLRP12, NLRP14, NLRP4, NME1, NME2, NME3, NME4, NME6, NME7, NMNAT1, NMRAL1, NMRK1, NMT1, NMT2, NMU, NMUR1,
NNMT, NNT, NOA1, NOAZFP, NOB1, NOC2L, NOC3L, NOC4L, NOCT, NOG, NOL10, NOL11, NOL12, NOL3, NOL4L, NOL6, NOL7, NOL8, NOL9, NOLC1, NOM1, NONO, NOP10, NOP14, NOP16,
NOP2, NOP53, NOP56, NOP58, NOP9, NOPCHAP1, NOS1AP, NOS3, NOSIP, NOTCH1, NOTCH2NLA, NOTUM, NOX5, NOXA1, NOXO1, NPAS2, NPAT, NPC1, NPC1L1, NPC2, NPDC1, NPEPL1, NPFF, NPHP1, NPHP3,
NPHP4, NPHS1, NPIPB2, NPLOC4, NPM1, NPM3, NPPB, NPR1, NPR2, NPRL2, NPRL3, NPTX1, NPW, NQO1, NQO2, NR0B2, NR1D1, NR1D2, NR1H2, NR1H3, NR2C1, NR2C2, NR2C2AP, NR2F1, NR2F2,
NR2F6, NR3C1, NR3C2, NR4A1, NR4A2, NR4A3, NR6A1, NRARP, NRAS, NRBF2, NRBP2, NRCAM, NRDC, NRDE2, NREP, NRF1, NRG1, NRG4, NRGN, NRIP3, NRL, NRN1L, NRP1, NRP2, NRROS,
NRSN2, NRXN2, NSA2, NSD2, NSD3, NSDHL, NSFL1C, NSG2, NSL1, NSMAF, NSMCE1, NSMCE2, NSMCE3, NSMCE4A, NSMF, NSRP1, NSUN2, NSUN3, NSUN4, NSUN5, NSUN6, NT5C, NT5C2, NT5C3A, NT5C3B,
NT5DC1, NT5DC2, NT5DC3, NT5M, NTAN1, NTAQ1, NTHL1, NTMT1, NTPCR, NTRK1, NUAK2, NUB1, NUBP1, NUBP2, NUBPL, NUCB1, NUCB2, NUCKS1, NUCLEOLIN, NUDC, NUDCD1, NUDCD2, NUDCD3, NUDT1, NUDT11,
NUDT12, NUDT13, NUDT15, NUDT16, NUDT16L1, NUDT17, NUDT18, NUDT19, NUDT22, NUDT3, NUDT4, NUDT4B, NUDT5, NUDT6, NUDT7, NUDT8, NUDT9, NUF2, NUFIP1, NUFIP2, NUMA1, NUMB, NUMBL, NUP107, NUP133,
NUP153, NUP155, NUP160, NUP188, NUP205, NUP210, NUP210L, NUP214, NUP37, NUP42, NUP43, NUP50, NUP54, NUP58, NUP62, NUP62CL, NUP85, NUP88, NUP93, NUP98, NUPR1, NUS1, NUSAP1, NUTF2, NUTM1,
NVL, NWD1, NXF1, NXN, NXPE3, NXPH3, NXT1, NYAP1, OARD1, OAS1, OASL, OAT, OAZ1, OAZ2, OAZ3, OBI1, OBSCN-AS1, OBSL1, OCEL1, OCIAD1, OCLN, OCRL, OCSTAMP, ODAD1, ODAD3,
ODAD4, ODC1, ODF4, ODR4, OFD1, OGA, OGDH, OGDHL, OGFOD1, OGFOD2, OGFOD3, OGFR, OGG1, OGT, OIP5, OLA1, OLFM1, OLFM2, OLFM3, OLFML2B, OLFML3, OLR1, OMA1, OMP, ONECUT2,
OPA1, OPN3, OPRL1, OPTN, OR10S1, OR11H6, OR13G1, OR1S1, OR2AG2, OR2AT4, OR2T34, OR2T8, OR4D6, OR4D9, OR4K17, OR51B5, OR52I2, OR52M1, OR5B2, OR5M11, ORAI1, ORAI3, ORC1, ORC2, ORC3,
ORC5, ORC6, ORMDL1, ORMDL2, ORMDL3, OS9, OSBP, OSBP2, OSBPL10, OSBPL11, OSBPL2, OSBPL3, OSBPL6, OSBPL7, OSBPL8, OSBPL9, OSCAR, OSCP1, OSER1, OSGEP, OSGEPL1, OSGIN1, OSGIN2, OSMR, OSR1,
OSR2, OST4, OSTC, OSTF1, OTOF, OTOP2, OTUB2, OTUD1, OTUD3, OTUD4, OTUD5, OTUD6B, OTUD7A, OTUD7B, OTULIN, OVCA2, OXA1L, OXCT1, OXLD1, OXNAD1, OXSM, OXSR1, OXT, OXTR, P2RX1,
P2RX4, P2RX6, P2RY1, P2RY6, P3H1, P3H3, P3H4, P4HA1, P4HA2, P4HB, P4HTM, PA2G4, PAAF1, PABIR1, PABIR2, PABIR3, PABPC1, PABPC1L, PABPC4, PABPN1, PACC1, PACRGL, PACSIN1, PACSIN2, PACSIN3,
PADI4, PAEP, PAF1, PAFAH1B1, PAFAH1B2, PAFAH2, PAGE5, PAGR1, PAH, PAICS, PAIP1, PAIP2, PAIP2B, PAK1, PAK1IP1, PAK2, PAK4, PALB2, PALD1, PALLD, PALM3, PALMD, PALS1, PALS2, PAM,
PAM16, PAMR1, PAN2, PAN3, PANK1, PANK2, PANK3, PANK4, PANO1, PANX1, PANX2, PAPLN, PAPOLA, PAPOLG, PAPPA, PAPSS1, PAQR3, PAQR4, PAQR5, PAQR8, PARD3, PARD3B, PARD6A, PARD6B, PARK7,
PARL, PARN, PARP1, PARP10, PARP14, PARP16, PARP2, PARP3, PARP4, PARP6, PARP9, PARPBP, PARS2, PASK, PATL1, PATL2, PAWR, PAX9, PAXBP1, PAXIP1, PAXX, PBK, PBRM1, PBX1, PBX2,
PBX3, PBX4, PC, PCARE, PCBD2, PCBP1, PCBP2, PCBP3, PCBP4, PCCA, PCCB, PCDH1, PCDH10, PCDH12, PCDH9, PCDHA12, PCDHA2, PCDHB5, PCDHGB1, PCED1B, PCF11, PCGF2, PCGF3, PCGF5, PCGF6,
PCID2, PCIF1, PCK1, PCK2, PCLAF, PCM1, PCMTD1, PCMTD2, PCNA, PCNP, PCNT, PCNX1, PCNX3, PCNX4, PCOLCE, PCOLCE2, PCSK4, PCSK5, PCSK7, PCSK9, PCYOX1, PCYOX1L, PCYT1A, PCYT2, PDAP1,
PDCD10, PDCD11, PDCD2, PDCD2L, PDCD4, PDCD5, PDCD6, PDCD6IP, PDCD7, PDCL, PDCL3, PDE10A, PDE11A, PDE12, PDE1C, PDE2A, PDE3A, PDE4A, PDE4D, PDE5A, PDE6D, PDE6G, PDE7A, PDE7B, PDE8A,
PDE9A, PDF, PDGFA, PDGFD, PDGFRA, PDGFRB, PDHA1, PDHB, PDHX, PDIA3, PDIA4, PDIA6, PDIK1L, PDK1, PDK2, PDLIM1, PDLIM4, PDLIM7, PDPK1, PDPR, PDRG1, PDS5A, PDS5B, PDSS1, PDSS2,
PDXDC1, PDXK, PDXP, PDZD7, PDZD8, PDZK1IP1, PEAK1, PEAK3, PEAR1, PEBP1, PEBP4, PECR, PEDS1, PEDS1-UBE2V1, PEF1, PEG10, PEG3, PELI2, PELP1, PEMT, PEPD, PER1, PER2, PER3, PES1,
PET100, PET117, PEX1, PEX10, PEX11B, PEX12, PEX13, PEX19, PEX2, PEX26, PEX3, PEX39, PEX5, PEX6, PEX7, PFAS, PFDN1, PFDN2, PFDN4, PFDN5, PFDN6, PFKFB1, PFKFB2, PFKFB3, PFKFB4,
PFKL, PFKM, PFKP, PFN1, PFN2, PFN4, PGAM1, PGAM5, PGAP2, PGAP3, PGAP4, PGBD1, PGBD2, PGBD3, PGBD4, PGBD5, PGD, PGGHG, PGGT1B, PGK1, PGLS, PGM2, PGM2L1, PGP, PGPEP1,
PGRMC1, PGRMC2, PGS1, PHACTR1, PHACTR2, PHACTR4, PHAF1, PHAX, PHB1, PHB2, PHC1, PHC3, PHETA1, PHF1, PHF12, PHF13, PHF14, PHF19, PHF2, PHF20, PHF20L1, PHF21A, PHF23, PHF3, PHF5A,
PHF6, PHF7, PHF8, PHGDH, PHIP, PHKA1, PHKA2, PHKB, PHKG1, PHKG2, PHLDA1, PHLDA2, PHLDB1, PHLPP1, PHOSPHO2, PHPT1, PHRF1, PHTF1, PHTF2, PHYH, PHYKPL, PI16, PI3, PI4K2A, PI4KA,
PI4KB, PIAS1, PIAS3, PIAS4, PIBF1, PICALM, PIDD1, PIERCE1, PIERCE2, PIEZO1, PIF1, PIGA, PIGB, PIGBOS1, PIGC, PIGF, PIGG, PIGH, PIGK, PIGL, PIGM, PIGN, PIGO, PIGP, PIGQ,
PIGR, PIGS, PIGT, PIGV, PIGW, PIGX, PIGY, PIGZ, PIH1D1, PIH1D2, PIK3C2A, PIK3C2B, PIK3C3, PIK3CA, PIK3CB, PIK3CD, PIK3IP1, PIK3R1, PIK3R2, PIK3R3, PIK3R4, PIKFYVE, PIM1, PIM2, PIM3,
PIMREG, PIN1, PIN4, PINK1, PINLYP, PINX1, PIP4K2B, PIP4K2C, PIP4P1, PIP5K1B, PIP5K1C, PIP5KL1, PIPOX, PIR, PISD, PITHD1, PITPNA, PITPNB, PITPNC1, PITPNM1, PITRM1, PITX2, PIWIL2, PIWIL4, PJA2,
PJVK, PKD1L2, PKDCC, PKIB, PKIG, PKLR, PKM, PKMYT1, PKN1, PKN2, PKN3, PKNOX1, PKP2, PKP3, PKP4, PLA1A, PLA2G12A, PLA2G15, PLA2G4A, PLA2G4B, PLA2G4C, PLA2G4F, PLA2G6, PLA2R1, PLAA,
PLAAT5, PLAG1, PLAGL1, PLAGL2, PLAU, PLAUR, PLBD2, PLCB2, PLCB3, PLCB4, PLCD1, PLCD3, PLCD4, PLCG1, PLCG2, PLCH1, PLCXD1, PLCXD2, PLD1, PLD3, PLD6, PLEC, PLEK2, PLEKHA2, PLEKHA3,
PLEKHA5, PLEKHA6, PLEKHA8, PLEKHB2, PLEKHD1, PLEKHF1, PLEKHF2, PLEKHG1, PLEKHG2, PLEKHG4, PLEKHG5, PLEKHH1, PLEKHH3, PLEKHJ1, PLEKHM1, PLEKHM2, PLEKHM3, PLEKHN1, PLEKHO2, PLGRKT, PLIN3, PLK1, PLK2, PLK3, PLK4,
PLLP, PLOD1, PLOD3, PLP2, PLPBP, PLPP1, PLPP3, PLPP6, PLPPR3, PLRG1, PLS1, PLS3, PLSCR1, PLSCR2, PLSCR3, PLSCR4, PLTP, PLVAP, PLXDC1, PLXNB1, PLXND1, PMAIP1, PMEL, PMF1, PML,
PMM1, PMP22, PMPCA, PMPCB, PMS1, PMS2, PMVK, PNISR, PNKD, PNKP, PNMA1, PNMA8A, PNMT, PNN, PNO1, PNP, PNPLA1, PNPLA4, PNPLA6, PNPLA7, PNPLA8, PNPO, PNPT1, PNRC1, PNRC2,
POC1A, POC1B, POC5, PODNL1, POFUT1, POFUT2, POFUT4, POGK, POGLUT1, POGLUT2, POGZ, POLA1, POLA2, POLB, POLD1, POLD2, POLD3, POLD4, POLDIP2, POLDIP3, POLE, POLE2, POLE3, POLE4, POLG,
POLG2, POLH, POLI, POLK, POLL, POLM, POLN, POLR1A, POLR1B, POLR1C, POLR1D, POLR1E, POLR1F, POLR1G, POLR2A, POLR2B, POLR2C, POLR2D, POLR2E, POLR2F, POLR2G, POLR2I, POLR2K, POLR2L, POLR2M,
POLR3A, POLR3B, POLR3C, POLR3D, POLR3E, POLR3F, POLR3G, POLR3GL, POLR3H, POLR3K, POLRMT, POM121L2, POMGNT2, POMK, POMP, POMT1, POMT2, POP1, POP4, POP5, POP7, POPDC3, POR, PORCN, POT1,
POU2F1, POU3F1, POU3F2, POU6F1, POU6F2, PPA1, PPA2, PPAN, PPARA, PPARD, PPARGC1B, PPAT, PPCDC, PPCS, PPDPF, PPEF1, PPFIA1, PPFIA3, PPFIA4, PPFIBP1, PPFIBP2, PPHLN1, PPIA, PPIB, PPID,
PPIF, PPIG, PPIH, PPIL1, PPIL2, PPIL3, PPIL4, PPIL6, PPIP5K2, PPM1A, PPM1B, PPM1D, PPM1E, PPM1F, PPM1G, PPM1H, PPM1J, PPM1K, PPM1L, PPM1M, PPME1, PPOX, PPP1CA, PPP1CB, PPP1CC,
PPP1R10, PPP1R11, PPP1R12A, PPP1R12B, PPP1R12C, PPP1R13L, PPP1R14A, PPP1R14B, PPP1R15A, PPP1R15B, PPP1R16A, PPP1R16B, PPP1R18, PPP1R2, PPP1R21, PPP1R26, PPP1R27, PPP1R35, PPP1R37, PPP1R3C, PPP1R3D, PPP1R3E, PPP1R3F, PPP1R7, PPP1R8,
PPP1R9B, PPP2CA, PPP2CB, PPP2R1A, PPP2R1B, PPP2R2A, PPP2R2D, PPP2R3B, PPP2R3C, PPP2R5A, PPP2R5B, PPP2R5C, PPP2R5D, PPP2R5E, PPP3CA, PPP3CB, PPP3CC, PPP3R1, PPP4C, PPP4R1, PPP4R2, PPP4R3A, PPP4R3B, PPP5C, PPP5D1P,
PPP6C, PPP6R1, PPP6R2, PPP6R3, PPRC1, PPT1, PPT2, PPWD1, PPY, PQBP1, PRAC2, PRADC1, PRAF2, PRAG1, PRAME, PRCC, PRCP, PRDM1, PRDM10, PRDM11, PRDM4, PRDX1, PRDX2, PRDX3, PRDX4,
PRDX5, PRDX6, PREB, PRELID1, PRELID2, PRELID3A, PRELID3B, PRELP, PREP, PREPL, PREX1, PRF1, PRG2, PRH1, PRICKLE1, PRICKLE2, PRICKLE3, PRICKLE4, PRIM1, PRIM2, PRIMPOL, PRKAA1, PRKAB1, PRKAB2, PRKACA,
PRKAG2, PRKAR1A, PRKAR2A, PRKAR2B, PRKCB, PRKCE, PRKCG, PRKCH, PRKCI, PRKCQ, PRKCSH, PRKCZ, PRKD2, PRKD3, PRKDC, PRKG1, PRKG2, PRKN, PRKRIP1, PRM3, PRMT2, PRMT2IP, PRMT3, PRMT5, PRMT6,
PRMT7, PRMT9, PRND, PRNT, PROCA1, PROCR, PROKR1, PROP1, PRORP, PROS1, PROSER1, PROSER3, PRP4K, PRPF18, PRPF19, PRPF3, PRPF31, PRPF38A, PRPF38B, PRPF39, PRPF4, PRPF40A, PRPF40B, PRPF6, PRPF8,
PRPSAP1, PRR11, PRR12, PRR13, PRR14, PRR14L, PRR15, PRR16, PRR18, PRR29, PRR3, PRR34, PRR4, PRR5, PRR7, PRRC1, PRRC2A, PRRC2B, PRRC2C, PRRG2, PRRT1, PRRT2, PRRX2, PRSS16, PRSS2,
PRSS21, PRSS22, PRSS23, PRSS27, PRSS35, PRTFDC1, PRTG, PRUNE1, PRUNE2, PRXL2B, PRXL2C, PSAP, PSAT1, PSCA, PSD, PSEN1, PSENEN, PSIP1, PSKH1, PSMA1, PSMA2, PSMA3, PSMA4, PSMA5, PSMA6,
PSMA7, PSMB1, PSMB3, PSMB4, PSMB5, PSMB6, PSMB7, PSMB8, PSMC1, PSMC2, PSMC3, PSMC3IP, PSMC4, PSMC5, PSMC6, PSMD1, PSMD10, PSMD11, PSMD12, PSMD13, PSMD14, PSMD2, PSMD3, PSMD4, PSMD5,
PSMD7, PSMD8, PSMD9, PSME1, PSME2, PSME3, PSME3IP1, PSME4, PSMF1, PSMG1, PSMG2, PSMG3, PSMG4, PSORS1C1, PSPC1, PSPH, PSRC1, PSTK, PSTPIP2, PTAR1, PTBP1, PTBP2, PTBP3, PTCD1, PTCD2,
PTCD3, PTCH1, PTCHD4, PTDSS1, PTDSS2, PTEN, PTER, PTGDR2, PTGER1, PTGER3, PTGES2, PTGES3, PTGES3L, PTGFR, PTGFRN, PTGIR, PTGR1, PTGR2, PTGR3, PTH, PTK2, PTK2B, PTK6, PTK7, PTMA,
PTMS, PTOV1, PTP4A1, PTP4A2, PTP4A3, PTPA, PTPDC1, PTPMT1, PTPN1, PTPN11, PTPN12, PTPN18, PTPN21, PTPN22, PTPN23, PTPN4, PTPN6, PTPN7, PTPN9, PTPRA, PTPRF, PTPRG, PTPRH, PTPRO, PTPRU,
PTRH1, PTRH2, PTRHD1, PTS, PTTG1, PUDP, PUF60, PUM1, PUM3, PURA, PURB, PURG, PUS1, PUS3, PUS7, PUS7L, PUSL1, PWP1, PWWP2A, PWWP3A, PXK, PXMP2, PXMP4, PXN, PXT1,
PXYLP1, PYCR1, PYCR2, PYCR3, PYGL, PYGO1, PYGO2, PYM1, PYROXD1, PYROXD2, PYURF, QARS1, QDPR, QKI, QNG1, QPCTL, QPRT, QRICH1, QRSL1, QSER1, QSOX1, QSOX2, QTGAL, QTMAN, QTRT1,
R3HCC1L, R3HDM1, R3HDM2, R3HDM4, RAB10, RAB11A, RAB11B, RAB11FIP1, RAB11FIP2, RAB11FIP3, RAB11FIP4, RAB11FIP5, RAB12, RAB13, RAB14, RAB18, RAB1A, RAB1B, RAB21, RAB22A, RAB23, RAB24, RAB26, RAB27A, RAB28,
RAB29, RAB2A, RAB2B, RAB30, RAB31, RAB32, RAB33B, RAB34, RAB35, RAB36, RAB39A, RAB39B, RAB3A, RAB3B, RAB3D, RAB3GAP1, RAB3GAP2, RAB3IL1, RAB40B, RAB40C, RAB42, RAB43, RAB4B, RAB5A, RAB5B,
RAB5C, RAB5IF, RAB6A, RAB7A, RAB8A, RAB8B, RAB9A, RABAC1, RABEP1, RABEP2, RABEPK, RABGAP1, RABGAP1L, RABGEF1, RABGGTA, RABGGTB, RABIF, RABL2A, RABL2B, RABL6, RAC1, RAC3, RACGAP1, RACK1, RAD17,
RAD18, RAD21L1, RAD23A, RAD23B, RAD50, RAD51, RAD51AP1, RAD51AP2, RAD51B, RAD51C, RAD52, RAD54B, RAD54L, RAD9A, RADIL, RAET1G, RAF1, RAG1, RAI1, RAI14, RALA, RALB, RALBP1, RALGAPA1, RALGAPA2
